Relations of Homo sapiens FGFBP1 in curated interaction databases, through Pathway Commons

FGFBP1 interacts with AATF (BioGRID) [PMID 33961781]; ABT1 (BioGRID) [PMID 33961781]; ACTR5 (BioGRID) [PMID 33961781]; AHCTF1 (BioGRID) [PMID 33961781]; ANKHD1 (BioGRID) [PMID 33961781]; ANKRD17 (BioGRID) [PMID 33961781]; AP3B1 (BioGRID) [PMID 33961781]; AP3M1 (BioGRID) [PMID 33961781]; APOBEC3C (BioGRID) [PMID 33961781]; ARID2 (BioGRID) [PMID 33961781]; ASH1L (BioGRID) [PMID 33961781]; ASPH (IntAct/BioGRID) [PMID 32296183]; BAZ1A (BioGRID) [PMID 33961781]; BBX (BioGRID) [PMID 33961781]; BCAS2 (BioGRID) [PMID 33961781]; BMS1 (BioGRID) [PMID 33961781]; BRD7 (BioGRID) [PMID 33961781]; BRIX1 (BioGRID) [PMID 33961781]; BUD13 (BioGRID) [PMID 33961781]; C12orf43 (BioGRID) [PMID 33961781]; C1orf35 (BioGRID) [PMID 33961781]; C7orf50 (BioGRID) [PMID 33961781]; CCDC106 (BioGRID) [PMID 33961781]; CCDC137 (BioGRID) [PMID 33961781]; CDC5L (BioGRID) [PMID 33961781].
FGFBP1 interacts with CDK12 (BioGRID) [PMID 33961781]; CDK13 (BioGRID) [PMID 33961781]; CEBPZ (BioGRID) [PMID 33961781]; CENPN (BioGRID) [PMID 33961781]; CENPO (BioGRID) [PMID 33961781]; CENPU (BioGRID) [PMID 33961781]; CHTOP (BioGRID) [PMID 33961781]; CMSS1 (BioGRID) [PMID 33961781]; CTCF (BioGRID) [PMID 33961781]; CWC22 (BioGRID) [PMID 33961781]; DCAF5 (BioGRID) [PMID 33961781]; DDX10 (BioGRID) [PMID 33961781]; DDX18 (BioGRID) [PMID 33961781]; DDX21 (BioGRID) [PMID 33961781]; DDX24 (BioGRID) [PMID 33961781]; DDX27 (BioGRID) [PMID 33961781]; DDX31 (BioGRID) [PMID 33961781]; DDX50 (BioGRID) [PMID 33961781]; DDX51 (BioGRID) [PMID 33961781]; DDX52 (BioGRID) [PMID 33961781]; DDX54 (BioGRID) [PMID 33961781]; DDX55 (BioGRID) [PMID 33961781]; DDX56 (BioGRID) [PMID 33961781]; DGCR8 (BioGRID) [PMID 33961781]; DHX30 (BioGRID) [PMID 33961781].
FGFBP1 interacts with DHX36 (BioGRID) [PMID 33961781]; DHX37 (BioGRID) [PMID 33961781]; DHX57 (BioGRID) [PMID 33961781]; DKC1 (BioGRID) [PMID 33961781]; EPB41L5 (BioGRID) [PMID 33961781]; ESF1 (BioGRID) [PMID 33961781]; FAM111A (BioGRID) [PMID 33961781]; FAM120A (BioGRID) [PMID 33961781]; FCF1 (BioGRID) [PMID 33961781]; FGF1 (BioGRID/HPRD) [PMID 11509569]; FGF10 (BIND) [PMID 15806171]; FGF2 (BIND/IntAct/BioGRID/HPRD) [PMID 11509569, 15806171, 16257968]; FGF22 (BIND) [PMID 15806171]; FGF7 (BIND) [PMID 15806171]; FIBP (HPRD) [PMID 11509569]; FTSJ3 (BioGRID) [PMID 33961781]; GLE1 (BioGRID) [PMID 33961781]; GLYR1 (BioGRID) [PMID 33961781]; GNL2 (BioGRID) [PMID 33961781]; GPATCH4 (BioGRID) [PMID 33961781]; GPC1 (BioGRID) [PMID 27576135]; GTF3C1 (BioGRID) [PMID 33961781]; GTF3C2 (BioGRID) [PMID 33961781]; GTF3C3 (BioGRID) [PMID 33961781]; GTPBP4 (BioGRID) [PMID 33961781].
FGFBP1 interacts with H1-0 (IntAct/BioGRID) [PMID 30021884]; H1-1 (BioGRID) [PMID 33961781]; H1-6 (BioGRID) [PMID 33961781]; H2AC11 (BioGRID) [PMID 33961781]; H2AC13 (BioGRID) [PMID 33961781]; H2AC15 (BioGRID) [PMID 33961781]; H2AC16 (BioGRID) [PMID 33961781]; H2AC17 (BioGRID) [PMID 33961781]; H2AC21 (BioGRID) [PMID 33961781]; H2BC17 (BioGRID) [PMID 33961781]; H2BC5 (BioGRID) [PMID 33961781]; HERC5 (BioGRID) [PMID 33961781]; HNRNPR (BioGRID) [PMID 33961781]; HP1BP3 (BioGRID) [PMID 33961781]; HSPG2 (BioGRID/HPRD) [PMID 11148217]; IDUA (BioGRID) [PMID 33961781]; IMP4 (BioGRID) [PMID 33961781]; INO80 (BioGRID) [PMID 33961781]; KMT2A (BioGRID) [PMID 33961781]; KNOP1 (BioGRID) [PMID 33961781]; KRI1 (BioGRID) [PMID 33961781]; KRR1 (BioGRID) [PMID 33961781]; LARP1 (BioGRID) [PMID 33961781]; LARP7 (BioGRID) [PMID 33961781]; LTV1 (BioGRID) [PMID 33961781].
FGFBP1 interacts with LUC7L (BioGRID) [PMID 33961781]; MAK16 (BioGRID) [PMID 33961781]; MKI67 (BioGRID) [PMID 33961781]; MPHOSPH10 (BioGRID) [PMID 33961781]; MYBBP1A (BioGRID) [PMID 33961781]; NAT10 (BioGRID) [PMID 33961781]; NCL (BioGRID) [PMID 33961781]; NEPRO (BioGRID) [PMID 33961781]; NGDN (BioGRID) [PMID 33961781]; NIFK (BioGRID) [PMID 33961781]; NKRF (BioGRID) [PMID 33961781]; NMNAT1 (BioGRID) [PMID 33961781]; NOC2L (BioGRID) [PMID 33961781]; NOC3L (BioGRID) [PMID 33961781]; NOC4L (BioGRID) [PMID 33961781]; NOL10 (BioGRID) [PMID 33961781]; NOL12 (BioGRID) [PMID 33961781]; NOL6 (BioGRID) [PMID 33961781]; NOL8 (BioGRID) [PMID 33961781]; NOM1 (BioGRID) [PMID 33961781]; NOP10 (BioGRID) [PMID 33961781]; NOP14 (BioGRID) [PMID 33961781]; NOP16 (BioGRID) [PMID 33961781]; NOP53 (BioGRID) [PMID 33961781]; NOP56 (BioGRID) [PMID 33961781].
FGFBP1 interacts with NSD2 (BioGRID) [PMID 33961781]; PAK1IP1 (BioGRID) [PMID 33961781]; PATZ1 (BioGRID) [PMID 33961781]; PBRM1 (BioGRID) [PMID 33961781]; PDCD11 (BioGRID) [PMID 33961781]; PELP1 (BioGRID) [PMID 33961781]; PHF10 (BioGRID) [PMID 33961781]; PINX1 (BioGRID) [PMID 33961781]; POLR1G (BioGRID) [PMID 33961781]; POLRMT (BioGRID) [PMID 33961781]; POP1 (BioGRID) [PMID 33961781]; PPAN (BioGRID) [PMID 33961781]; PRDM15 (BioGRID) [PMID 33961781]; PRKRA (BioGRID) [PMID 33961781]; PRP4K (BioGRID) [PMID 33961781]; PRRC2A (BioGRID) [PMID 33961781]; PUM3 (BioGRID) [PMID 33961781]; PURA (BioGRID) [PMID 33961781]; PWP2 (BioGRID) [PMID 33961781]; RBM15 (BioGRID) [PMID 33961781]; RBM19 (BioGRID) [PMID 33961781]; RBM28 (BioGRID) [PMID 33961781]; RBM34 (BioGRID) [PMID 33961781]; RBMX2 (BioGRID) [PMID 33961781]; REXO4 (BioGRID) [PMID 33961781].
FGFBP1 interacts with RFC1 (BioGRID) [PMID 33961781]; RPF1 (BioGRID) [PMID 33961781]; RPF2 (BioGRID) [PMID 33961781]; RPL13 (BioGRID) [PMID 33961781]; RPL17 (BioGRID) [PMID 33961781]; RPL26 (BioGRID) [PMID 33961781]; RPL26L1 (BioGRID) [PMID 33961781]; RPL3 (BioGRID) [PMID 33961781]; RPL32 (BioGRID) [PMID 33961781]; RPL36AL (BioGRID) [PMID 33961781]; RPL37A (BioGRID) [PMID 33961781]; RPL4 (BioGRID) [PMID 33961781]; RPL5 (BioGRID) [PMID 33961781]; RPL7L1 (BioGRID) [PMID 33961781]; RPL8 (BioGRID) [PMID 33961781]; RPP25L (BioGRID) [PMID 33961781]; RPS10 (BioGRID) [PMID 33961781]; RPS13 (BioGRID) [PMID 33961781]; RPS14 (BioGRID) [PMID 33961781]; RPS15 (BioGRID) [PMID 33961781]; RPS2 (BioGRID) [PMID 33961781]; RPS27A (BioGRID) [PMID 33961781]; RPS3 (BioGRID) [PMID 33961781]; RPS4X (BioGRID) [PMID 33961781]; RPS4Y2 (BioGRID) [PMID 33961781].
FGFBP1 interacts with RPS5 (BioGRID) [PMID 33961781]; RPS7 (BioGRID) [PMID 33961781]; RRP12 (BioGRID) [PMID 33961781]; RRP15 (BioGRID) [PMID 33961781]; RRP1B (BioGRID) [PMID 33961781]; RRP8 (BioGRID) [PMID 33961781]; RRS1 (BioGRID) [PMID 33961781]; RSBN1 (BioGRID) [PMID 33961781]; RSBN1L (BioGRID) [PMID 33961781]; RSL24D1 (BioGRID) [PMID 33961781]; SCAF1 (BioGRID) [PMID 33961781]; SDAD1 (BioGRID) [PMID 33961781]; SF3B1 (BioGRID) [PMID 33961781]; SLTM (BioGRID) [PMID 33961781]; SLX9 (BioGRID) [PMID 33961781]; SMARCA5 (BioGRID) [PMID 33961781]; SMARCD1 (BioGRID) [PMID 33961781]; SPATS2 (BioGRID) [PMID 33961781]; SPATS2L (BioGRID) [PMID 33961781]; SPTY2D1 (BioGRID) [PMID 33961781]; SREK1 (BioGRID) [PMID 33961781]; SRP68 (BioGRID) [PMID 33961781]; SRP72 (BioGRID) [PMID 33961781]; SRPK1 (BioGRID) [PMID 33961781]; SRPK2 (BioGRID) [PMID 33961781].
FGFBP1 interacts with SRSF5 (BioGRID) [PMID 33961781]; SSRP1 (BioGRID) [PMID 33961781]; STAU1 (BioGRID) [PMID 33961781]; STAU2 (BioGRID) [PMID 33961781]; STRBP (BioGRID) [PMID 33961781]; SUGP2 (BioGRID) [PMID 33961781]; SUPT16H (BioGRID) [PMID 33961781]; SURF6 (BioGRID) [PMID 33961781]; TAF1A (BioGRID) [PMID 33961781]; TAF1C (BioGRID) [PMID 33961781]; TAF1D (BioGRID) [PMID 33961781]; TENT4B (BioGRID) [PMID 33961781]; TEX10 (BioGRID) [PMID 33961781]; TFB1M (BioGRID) [PMID 33961781]; TOP1 (BioGRID) [PMID 33961781]; TRIM56 (BioGRID) [PMID 33961781]; TRIP12 (BioGRID) [PMID 33961781]; TRMT1L (BioGRID) [PMID 33961781]; TTF1 (BioGRID) [PMID 33961781]; UBQLN4 (IntAct/BioGRID/HPRD) [PMID 16713569]; UBTF (BioGRID) [PMID 33961781]; URB1 (BioGRID) [PMID 33961781]; URB2 (BioGRID) [PMID 33961781]; USP36 (BioGRID) [PMID 33961781]; UTP11 (BioGRID) [PMID 33961781].
FGFBP1 interacts with UTP14A (BioGRID) [PMID 33961781]; UTP18 (BioGRID) [PMID 33961781]; UTP23 (BioGRID) [PMID 33961781]; UTP3 (BioGRID) [PMID 33961781]; VANGL1 (BioGRID) [PMID 33961781]; VIRMA (BioGRID) [PMID 33961781]; WDR36 (BioGRID) [PMID 33961781]; WDR43 (BioGRID) [PMID 33961781]; WDR46 (BioGRID) [PMID 33961781]; WDR74 (BioGRID) [PMID 33961781]; WDR89 (BioGRID) [PMID 33961781]; YBX1 (BioGRID) [PMID 33961781]; YBX3 (BioGRID) [PMID 33961781]; YTHDC2 (BioGRID) [PMID 33961781]; ZC3H18 (BioGRID) [PMID 33961781]; ZC3HAV1 (BioGRID) [PMID 33961781]; ZCCHC9 (BioGRID) [PMID 33961781]; ZFC3H1 (BioGRID) [PMID 33961781]; ZFP62 (BioGRID) [PMID 33961781]; ZFR (BioGRID) [PMID 33961781]; ZKSCAN8 (BioGRID) [PMID 33961781]; ZNF100 (BioGRID) [PMID 33961781]; ZNF184 (BioGRID) [PMID 33961781]; ZNF189 (BioGRID) [PMID 33961781]; ZNF22 (BioGRID) [PMID 33961781].
FGFBP1 interacts with ZNF397 (BioGRID) [PMID 33961781]; ZNF48 (BioGRID) [PMID 33961781]; ZNF512 (BioGRID) [PMID 33961781]; ZNF629 (BioGRID) [PMID 33961781]; ZNF638 (BioGRID) [PMID 33961781]; ZNF724 (BioGRID) [PMID 33961781]; ZNF768 (BioGRID) [PMID 33961781]; ZNF770 (BioGRID) [PMID 33961781]; ZNF787 (BioGRID) [PMID 33961781].